Organism: Drosophila melanogaster
Source: Alliance of Genome Resources curated wild-type expression

Genes expressed here (1):
- Ms (Myosuppressin): (adult stage, in situ reporter) PMID:33116314

Structure: adult Ms cell of pars intercerebralis
Adult myosuppressin-expressing neuron with its soma in the pars intercerebralis (Hadjieconomou et al., 2020). There are approximately 30 of these cells per organism, which can be categorized into two main subgroups, based on soma size (Hadjieconomou et al., 2020).
Identifier: FBbt:00058024
Synonyms: adult DMS cell of pars intercerebralis; adult PI Ms neuron
Parent terms: is a adult neurosecretory cell of pars intercerebralis; is a Ms neuron; is a adult peptidergic neuron
